GO term: regulation of mitotic centrosome separation
Species: Bos taurus
Database: Gene Ontology annotations
Description: Any process that modulates the frequency, rate or extent of the separation of duplicated centrosome components at the beginning of mitosis.
Identifier: GO:0046602
Parent terms: is a regulation of cell cycle process
Regulates: regulates mitotic centrosome separation
Child terms with annotated genes: positive regulation of mitotic centrosome separation (2)
Aspect: biological process
Evidence codes: IEA electronic annotation

Genes annotated directly: involved in, IEA (4):
CEP85, CHEK1, KIF11, NEK2

Further genes annotated to more specific terms (2):
- NSFL1C (NSFL1 cofactor)
- UBXN2B (UBX domain protein 2B)
